Organism: Homo sapiens
Source: Human Phenotype Ontology gene annotations

Genes with this phenotype in their diseases (16):
- AHCY (adenosylhomocysteinase): S-adenosylhomocysteine hydrolase deficiency (ORPHA:88618, frequent)
- ALG12 (ALG12 alpha-1,6-mannosyltransferase): ALG12-congenital disorder of glycosylation (OMIM:607143, 1/1)
- ALG6 (ALG6 alpha-1,3-glucosyltransferase): ALG6-congenital disorder of glycosylation 1C (OMIM:603147)
- ALG8 (ALG8 alpha-1,3-glucosyltransferase): ALG8-congenital disorder of glycosylation (OMIM:608104, 1/1); ALG8-CDG (ORPHA:79325, occasional)
- ALG9 (ALG9 alpha-1,2-mannosyltransferase): ALG9-congenital disorder of glycosylation (OMIM:608776, 1/1)
- B4GALT1 (beta-1,4-galactosyltransferase 1): B4GALT1-CDG (ORPHA:79332, frequent)
- DPAGT1 (dolichyl-phosphate N-acetylglucosaminephosphotransferase 1): DPAGT1-CDG (ORPHA:86309, occasional); DPAGT1-congenital disorder of glycosylation (OMIM:608093, occasional)
- DPM1 (dolichyl-phosphate mannosyltransferase subunit 1, catalytic): congenital disorder of glycosylation type 1E (OMIM:608799); DPM1-CDG (ORPHA:79322, frequent)
- DPM2 (dolichyl-phosphate mannosyltransferase subunit 2, regulatory): Congenital muscular dystrophy with intellectual disability and severe epilepsy (ORPHA:329178, occasional)
- MGAT2 (alpha-1,6-mannosyl-glycoprotein 2-beta-N-acetylglucosaminyltransferase): MGAT2-congenital disorder of glycosylation (OMIM:212066)
- MPI (mannose phosphate isomerase): MPI-congenital disorder of glycosylation (OMIM:602579)
- PGM1 (phosphoglucomutase 1): PGM1-congenital disorder of glycosylation (OMIM:614921, 2/13)
- PMM2 (phosphomannomutase 2): PMM2-CDG (ORPHA:79318, occasional); PMM2-congenital disorder of glycosylation (OMIM:212065)
- SERPINC1 (serpin family C member 1): hereditary antithrombin deficiency (OMIM:613118); Hereditary thrombophilia due to congenital antithrombin deficiency (ORPHA:82, very frequent)
- SLC37A4 (solute carrier family 37 member 4): congenital disorder of glycosylation, type IIw (OMIM:619525, 1/1)
- SRD5A3 (steroid 5 alpha-reductase 3): SRD5A3-CDG (ORPHA:324737, occasional); SRD5A3-congenital disorder of glycosylation (OMIM:612379, 5/5)

Phenotype: Reduced antithrombin III activity
An abnormality of coagulation related to a decreased concentration of antithrombin-III.
Identifier: HP:0001976
Synonyms: Anti-thrombin III deficiency; Antithrombin III deficiency; Decreased antithrombin III
Parent terms: is a Abnormality of the extrinsic pathway; is a Abnormality of the intrinsic pathway
